Organism: Mus musculus
Source: miEAA, GO Annotations indirect mature

microRNAs (3):
mmu-miR-125a-5p mmu-miR-301b-3p mmu-miR-362-5p

microRNA set: negative regulation of glycolytic process through fructose-6-phosphate (GO:1904539)
